GO term: positive regulation of mesenchymal stem cell migration
Species: Sus scrofa
Database: Gene Ontology annotations
Description: Any process that activates or increases the frequency, rate or extent of mesenchymal stem cell migration.
Identifier: GO:1905322
Synonyms: up regulation of mesenchymal stem cell migration; up-regulation of mesenchymal stem cell migration; upregulation of mesenchymal stem cell migration
Parent terms: is a positive regulation of cell migration; is a regulation of mesenchymal stem cell migration
Regulates: positively regulates mesenchymal stem cell migration
Aspect: biological process
Evidence codes: IEA electronic annotation

Genes annotated directly (1):
- FBXO5 (F-box protein 5): involved in, IEA
